Activated B cell, Lymph node
Mus musculus, CellMarker 2.0

Cell Ontology: CL:0000236
Papers: Immunophenotyping does not improve predictivity of the local lymph node assay in mice. Journal of applied toxicology : JAT 2014 (PMID 25186098)
Tissue: Lymph node
Condition: normal

Marker genes (1):
- MHC class II: experiment (PMID 25186098)
